# OLIG1 (oligodendrocyte transcription factor 1)

Organism: Homo sapiens
Source: ChEA3 tissue library, brain
Content: genes co-expressed with the factor in samples of this tissue

Co-expressed genes (300):
SOX8, OLIG2, TSC22D4, BCAN, S100B, CRYAB, NEU4, APOE, PLEKHB1, RGCC, ITGB2, ZCCHC24, KCNJ10, PLXNB3, CMTM5, SHISA4, PCDHGC3, CBR1, AGT, RHOB, PFKL, SIRT2, TNK2, SOX10, HAPLN2,
NDRG2, GPRC5B, PAQR6, APOD, HIP1R, GPR37L1, SLCO2B1, AGPAT3, CH507-9B2.1, TTYH2, FAM107A, CSRP1, ITM2C, DAAM2, CST3, CARNS1, ADORA1, PTGDS, SEMA3B, TMEM151A, ZBTB47, VSIR, MAG, MOG, PADI2,
ETS2, SCD5, BIN1, MTSS2, CNP, CDK18, NDRG1, ITPK1, DPP7, PEA15, PDXK, HTRA1, IGSF8, TP53INP2, NFIX, RTP5, TNS2, COL20A1, GGTA1P, SUN2, CTSF, RTKN, DBNDD2, GJC2, CSF1R,
FA2H, ABCA2, GPIHBP1, MYRF, LMTK1, PRR18, MAPK8IP1, HSPB8, GSN, CD74, TNFSF12, SEPTIN4, WBP2, APLP1, THRA, LHPP, ARRDC2, CHADL, FGF1, RAMP1, TRIM47, GATM, LGI3, EFHD1, TMT1A,
GNG7, RNASE1, GAS2L1, HDAC11, SGK1, HSPA2, SNTA1, PDK4, SLC25A18, CSPG5, SLC22A17, TREML1, ATP6V0E2, ARHGAP23, RASD1, TMEM235, BOK, MAL, TRPM2, MAP6D1, CLIP2, ARHGEF4, RAPGEF3, CD81, FKBP8,
QDPR, SIRPA, ROGDI, APP, C1QC, FEZ1, GPR37, ITPKB, ADAP1, ADGRB1, SELENOW, SEPTIN8, ABCG1, FXYD1, HCN2, ENHO, HR, TF, CNDP1, RASSF4, COBL, GALNT15, SLC6A1, ATP1B2, C2orf72,
AIFM3, COL9A2, MLC1, PSD2, ALDOC, ACO2, SPATA20, DNAJB2, CPNE5, CLU, S100A1, GFAP, EPN2, LIMS2, HLA-E, MBP, MGLL, CADM4, BAALC, MT3, ABHD8, GRINA, CDC42EP1, IPO13, AC007325.2,
TOM1L2, SELENOP, GUK1, ASPHD1, C21orf140, PPP1R14A, TPPP, CERS1, VWF, HHATL, MAOB, PHLDB1, YPEL3, SAMSN1, CERCAM, PCSK1N, ACSS1, NACC2, TEKT4P2, CYP27A1, MAP1LC3A, OMG, FAM163B, FOXO4, GDF1,
SLC25A23, APBB1, TMEM59L, ST6GALNAC6, NHERF2, ARHGEF37, KCNIP3, ZNF358, ALDH1L1, CLDND1, SHISA7, TMEM63A, INF2, PER1, ICOSLG, CBR3, SYNJ1, EVI5L, SH3GLB2, TUBB4A, B3GAT1, SELPLG, DGKZ, UMODL1, OPALIN,
KIFC2, CLDN5, MAP4, FBXL16, AQP1, FAIM2, PSD, AGAP3, CHRM1, ASPNAT, OLFM2, PNPLA6, IZUMO4, FTCD, GIT1, GJB1, TMCC2, SPRYD3, RGS11, MYO15B, APLNR, ADCYAP1R1, MINK1, ABTB1, LDHD,
TLE5, JPH3, NAPA, PRKAR1B, RP11-295K3.1, KCNAB2, KCNF1, CAPN3, KLK6, C1QB, SEPTIN5, PMP2, FBXO2, IL17D, RUNDC3A, BCAS1, CLIP3, LYNX1, ERG, VXN, MAP3K10, GABBR1, NRSN2, KLRC2, DSCAML1,
SNCB, PINK1, MT-ND4L, NSMF, SNPH, SLC5A11, NCAM2, MAPK3, NCDN, PARVG, USF2, GRK2, MT-ND3, MT-ND2, HEPN1, ATP1A2, ZER1, KLHDC3, NPDC1, DMTN, SEC14L2, TOLLIP, CRTAC1, PREX1, GDI1
